# Aicardi-Goutieres syndrome

Organism: Rattus norvegicus
Source: Alliance of Genome Resources disease annotations
Evidence codes: IEA electronic annotation

A syndrome that is a genetically heterogeneous encephalopathy characterized in its most severe form by cerebral atrophy, leukodystrophy, intracranial calcifications, chronic cerebrospinal fluid lymphocytosis, increased CSF alpha-interferon, and negative serologic investigations for common prenatal infections.

Associated genes (8):
- Adar (adenosine deaminase, RNA-specific): implicated via orthology, IEA based on ADAR (Hsa), Adar (Mmu)
- Ifih1 (interferon induced with helicase C domain 1): implicated via orthology, IEA based on IFIH1 (Hsa)
- Lsm11 (LSM11, U7 small nuclear RNA associated): implicated via orthology, IEA based on LSM11 (Hsa)
- Rnaseh2a (ribonuclease H2, subunit A): implicated via orthology, IEA based on RNASEH2A (Hsa), RNH201 (Sce)
- Rnaseh2b (ribonuclease H2, subunit B): implicated via orthology, IEA based on RNASEH2B (Hsa)
- Rnaseh2c (ribonuclease H2, subunit C): implicated via orthology, IEA based on RNASEH2C (Hsa)
- Samhd1 (SAM and HD domain containing deoxynucleoside triphosphate triphosphohydrolase 1): implicated via orthology, IEA based on SAMHD1 (Hsa), samhd1a (Dre)
- Trex1 (three prime repair exonuclease 1): implicated via orthology, IEA based on Trex1 (Mmu); IEA based on TREX1 (Hsa)

Identifier: DOID:0050629
Synonyms: AGS; Cree encephalitis; encephalopathy with basal ganglia calcification; familial infantile encephalopathy with intracranial calcification and chronic cerebrospinal fluid lymphocytosis; pseudotoxoplasmosis syndrome
Parent terms: is a autosomal genetic disease; is a basal ganglia calcification; is a syndrome; is a autoimmune disease of the nervous system; is a Nervous System Malformations
